Organism: Drosophila melanogaster
Source: Gene Ontology annotations
Aspect: biological process
Evidence codes: IMP mutant phenotype

Genes annotated directly (1):
- Fmr1 (Fragile X messenger ribonucleoprotein 1): involved in, IMP PMID:15621528; IMP PMID:22080836

Further genes annotated to more specific terms (45):
- Abl (Abl tyrosine kinase)
- Akt (Akt kinase)
- Cip4 (Cdc42-interacting protein 4)
- Csk (C-terminal Src kinase)
- Dad (Daughters against dpp)
- dbo (diablo)
- ena (enabled)
- ewg (erect wing)
- Fak (Focal adhesion kinase)
- Fsn (F-box synaptic protein)
- Galphao (G protein alpha subunit o)
- gig (gigas)
- hiw (highwire)
- Itgbn (Integrin betanu subunit)
- LanA (Laminin A)
- Liprin-gamma (Liprin-gamma)
- Mob2 (Mob2)
- Mob4 (MOB kinase activator 4)
- mr (morula)
- nanos (nanos)
- Nf1 (Neurofibromin 1)
- nwk (nervous wreck)
- Octbeta1R (Octopamine beta1 receptor)
- Patr-1 (Protein associated with topo II related - 1)
- plum (plum)
- Rae1 (Rae1)
- raptor (raptor)
- scb (scab)
- sgg (shaggy)
- SkpA (SKP1-related A)
- spartin (spartin)
- spas (spastin)
- spict (spichthyin)
- Spn (Spinophilin)
- Src42A (Src oncogene at 42A)
- Src64B (Src oncogene at 64B)
- Srpk79D (Serine-arginine protein kinase at 79D)
- stj (straightjacket)
- Strip (Striatin interacting protein)
- Syp (Syncrip)
- Tao (Tao)
- TBPH (TAR DNA-binding protein-43 homolog)
- Ube3a (Ubiquitin protein ligase E3A)
- unc-104 (uncoordinated-104)
- WASp (WASp)

GO term: negative regulation of synapse assembly
Any process that stops, prevents, or reduces the frequency, rate or extent of synapse assembly, the aggregation, arrangement and bonding together of a set of components to form a synapse.
Identifier: GO:0051964
Synonyms: down regulation of synapse assembly; down-regulation of synapse assembly; downregulation of synapse assembly; negative regulation of synapse biogenesis; negative regulation of synaptogenesis
Parent terms: is a negative regulation of nervous system development; is a regulation of synapse assembly; is a negative regulation of cell junction assembly; is a negative regulation of synapse organization
Regulates: negatively regulates synapse assembly
Child terms with annotated genes: negative regulation of synaptic assembly at neuromuscular junction (44); negative regulation of presynapse assembly (2)
